Organism: Caenorhabditis elegans
Source: WormEnrichr library RNAi Phenotypes WormBase 2018
Set type: genes associated with a phenotype

Genes (86):
- acs-1 (Medium-chain acyl-CoA ligase ACSF2, mitochondrial)
- adsl-1 (Adenylosuccinate lyase)
- aex-3 (MAP kinase-activating death domain protein)
- arf-5 (ADP-ribosylation factor)
- arx-3 (Actin-related protein 2/3 complex subunit)
- C15A11.2 (Protein PXR1-like)
- C48B6.2 (U3 small nucleolar ribonucleoprotein imp3)
- cap-2 (F-actin-capping protein subunit beta)
- cdt-1 (CDT1 Geminin-binding domain-containing protein)
- clec-1 (C-type lectin domain-containing protein)
- col-35 (Nematode cuticle collagen N-terminal domain-containing protein)
- cul-6 (Cullin-6)
- dhs-16 (3beta-hydroxysteroid dehydrogenase dhs-16)
- dre-1 (F-box domain-containing protein;F-box protein dre-1)
- duo-1 (ubiquitinyl hydrolase 1)
- eat-16 (RGS domain-containing protein;Regulator of G-protein signaling 7)
- eat-3 (Dynamin-like GTPase OPA1, mitochondrial)
- eat-5 (Innexin eat-5)
- eat-6 (Sodium/potassium-transporting ATPase subunit alpha)
- eif-2Bgamma (Translation initiation factor eIF2B subunit gamma)
- emb-8 (NADPH--cytochrome P450 reductase)
- exoc-8 (Exocyst component Exo84 C-terminal domain-containing protein;PH domain-containing protein)
- F29B9.11 (Cytochrome c oxidase polypeptide VIIc)
- F37A4.6 (uncharacterized protein)
- F44E5.1 (ATP synthase subunit e, mitochondrial)
- fat-6 (Delta(9)-fatty-acid desaturase fat-6)
- fat-7 (Delta(9)-fatty-acid desaturase fat-7)
- gdh-1 (Glutamate dehydrogenase)
- gmpr-1 (GMP reductase)
- gpb-2 (Guanine nucleotide-binding protein subunit beta-2)
- gtnt-39 (Glycosyltransferase family 92 protein)
- H03E18.2 (MARVEL domain-containing protein)
- hmgs-1 (Hydroxymethylglutaryl-CoA synthase)
- hpo-18 (ATP synthase subunit epsilon, mitochondrial)
- ifbp-1 (Interferon regulatory factor 2-binding protein 1 & 2 zinc finger domain-containing protein;Interferon regulatory factor 2-binding protein 1/2-like C3HC4 zinc finger domain-containing protein)
- isw-1 (Chromatin-remodeling complex ATPase chain isw-1)
- itr-1 (Inositol 1,4,5-trisphosphate receptor itr-1)
- K03B4.1 (Seryl-tRNA synthetase)
- K12H4.5 (uncharacterized protein)
- kat-1 (Acetyl-CoA acetyltransferase homolog, mitochondrial)
- let-522 (uncharacterized protein)
- let-767 (Very-long-chain 3-oxooacyl-coA reductase let-767)
- lin-40 (DIOX_N domain-containing protein;ELM2 domain-containing protein)
- lpin-1 (LNS2/PITP domain-containing protein)
- lron-2 (Leucine-rich repeat-containing protein 15-like)
- mdt-10 (Mediator of RNA polymerase II transcription subunit 10)
- mec-7 (Tubulin beta-1 chain)
- mrpl-23 (Large ribosomal subunit protein uL23m)
- mrpl-40 (Large ribosomal subunit protein mL40)
- mrps-9 (Small ribosomal subunit protein uS9m)
- nono-1 (NOPS domain-containing protein;RRM domain-containing protein)
- ntl-2.1 (NOT2/NOT3/NOT5 C-terminal domain-containing protein)
- ntl-3 (NOT2/NOT3/NOT5 C-terminal domain-containing protein;Not3 domain-containing protein)
- oig-3 (Ig-like domain-containing protein)
- par-6 (Partitioning defective protein 6)
- pbo-4 (Na(+)/H(+) exchanger protein 7)
- rbm-22 (Pre-mRNA-splicing factor RBM22)
- rpb-8 (putative DNA-directed RNA polymerases I, II, and III subunit RPABC3)
- sams-1 (putative S-adenosylmethionine synthase 1)
- sams-3 (putative S-adenosylmethionine synthase 3)
- sams-5 (putative S-adenosylmethionine synthase 5)
- sig-7 (Peptidyl-prolyl cis-trans isomerase sig-7)
- skr-17 (Skp1-related protein)
- smk-1 (Serine/threonine-protein phosphatase 4 regulatory subunit 3-like central domain-containing protein)
- sna-2 (Small Nuclear RNA (snRNA) Associated protein)
- snrp-200 (U5 small nuclear ribonucleoprotein 200 kDa helicase)
- stl-1 (Stomatin-like protein stl-1)
- T23D8.3 (Protein LTV1 homolog)
- T28D6.5 (CUB domain-containing protein)
- T28D6.6 (Developmentally-regulated GTP-binding protein 1;OBG-type G domain-containing protein)
- tag-267 (Major sperm protein)
- tct-1 (Translationally-controlled tumor protein homolog)
- tiar-1 (Cytotoxic granule-associated RNA binding protein tiar-1;RRM domain-containing protein)
- tir-1 (ADP-ribosyl cyclase/cyclic ADP-ribose hydrolase;NAD(+) hydrolase tir-1;Sterile alpha and TIR motif-containing protein 1)
- ulp-2 (Ubiquitin-like protease 2;Ubiquitin-like protease family profile domain-containing protein)
- unc-105 (Degenerin-like protein unc-105)
- unc-108 (Ras-related protein Rab-2)
- unc-15 (Paramyosin)
- unc-64 (Syntaxin-1A homolog)
- vab-10 (Calponin-homology (CH) domain-containing protein;GAR domain-containing protein;Microtubule-actin cross-linking factor 1;Nesprin-1;Spectrin beta chain)
- vab-8 (Kinesin-like protein vab-8)
- W05F2.4 (E3 ubiquitin-protein ligase TRIP12;SH2 domain-containing protein;uncharacterized protein)
- wrn-1 (ATP-dependent helicase wrn-1)
- Y38E10A.24 (Complex I-B12)
- Y95D11A.1 (Large ribosomal subunit protein mL52)
- zfp-2 (Zinc finger protein zfp-2)

Set: growth rate variant WBPhenotype:0000676
